Organism: Homo sapiens
Source: Harmonizome dataset DISEASES Text-mining Gene-Disease Association Evidence Scores
Set type: disease
Association: gene-disease associations from automated text-mining of biomedical literature
Measurement: association by text-mining

Genes (164):
TSC2, TSC1, RHEB, MTOR, RAP1GAP, PKD1, RPS6KB1, PKD1P6, RPTOR, ARPP21, MLANA, AK1, DDIT4, NF1, POMC, AKT1, EIF4EBP1, IKBKG, RPS6, DEPDC5, RABEP1, MEN1, EMX2, RICTOR, DCX,
PATJ, RPS6KA1, SYP, GFAP, RRAGC, MLST8, EIF4H, CDKN1B, ARHGDIG, ENO2, NTN3, NTHL1, RELN, REXO4, TPK1, DCLK2, CNTN4, BAIAP3, NSUN5, AKT1S1, MAPKAPK5, FLNA, PAFAH1B1, VAV2, TBC1D7,
NF2, EIF4A3, ZNF674, CRB3, RDX, CAPZA1, YWHAB, ABO, TFE3, ASTN2, MSN, EZR, ZC3H13, DOCK7, GABRG1, HTR6, CALD1, RAP1A, RAB40AL, NES, PLAAT3, FKBP8, STK11, RAC2, PSMA5,
SYNGAP1, NEK1, GSN, CRYAB, EEF1D, DBH, RCN1, ARL13B, HERC1, SYCN, CD68, PTEN, STRADA, LRPAP1, LMX1B, RALGDS, BBS9, PKHD1, MAP1B, MVP, DEPTOR, SEMA5A, TYR, KLF6, YWHAG,
CD34, RB1CC1, CALU, FKBP1A, EEF2K, RAB5A, MMP12, RAP1B, RALB, ACKR5, BBS10, VAV1, SFN, ABL1, SGCA, KIF1A, PMEL, TPT1, NBPF1, EPB41, PRX, ABL2, SLC22A3, CCM2, TP53,
CUL4A, TRIM32, NLGN3, PGR, OPHN1, EEF2, SLC22A2, GRIA1, EIF6, GDA, KRIT1, PGD, SPTAN1, FNDC3A, FN1, GRIK1, INSR, ABCC1, TOP2B, MBP, TMC6, CLIP1, EIF4E, RAB3A, NRP2,
LIG3, CDK2, CCNB1, RAD23B, INS, CHGA, ESR1, ABAT, CCN4, DLG3, PPP1R15A, SHANK3, CYS1, CHRNA7

Gene list: tuberous sclerosis
OMIM mapping confirmed by DO. [LS]. (Human Disease Ontology, DOID_13515)
